Structure: dorsal motor nucleus trigeminal nerve
Species: Danio rerio
Database: Alliance of Genome Resources curated wild-type expression
Description: Trigeminal motor nucleus that is located dorsal to the lateral longitudinal fascicle.
Identifier: ZFA:0000502
Parent terms: is a trigeminal motor nucleus
Aspect: zebrafish anatomy

Genes expressed here (6):
- crhb (corticotropin releasing hormone b): (Adult, RNA in situ) PMID:17436299
- crhbp (corticotropin releasing hormone binding protein): (Adult, RNA in situ) PMID:17436299
- kcnk10a (potassium two pore domain channel subfamily K member 10a): (Adult, RNA in situ) PMID:29074372
- mir34a (microRNA 34a): (Adult, RNA in situ) PMID:17711588
- phox2bb (paired like homeobox 2Bb): (Adult, RNA in situ) PMID:22473338
- ucn1 (urocortin 1): (Adult, RNA in situ) PMID:17436299
